Organism: Homo sapiens
Source: GeneSigDB
Tissue: Breast
Study organism: Human
Platform: affy_U133A
Source paper: PMID 17894856, SuppList41

Genes (213):
ADAM12, ADRM1, AEBP1, AFDN, ANKH, ANXA2, APPL1, ARFRP1, ARL2BP, ATP13A3, ATR, BMP2K, CASK, CASP8AP2, CCN2, CCND3, CCNT1, CCNT2, CD40, CDC40, CDC42BPA, CDC42SE1, CDH5, CDH6, CDK16,
CHRNA3, CIT, CLK1, CLSTN1, CMC4, COL10A1, COL2A1, COL5A3, COL6A3, COPS2, CRK, CUL5, CYTL1, DAG1, DARS1, DCAF7, DHX15, DLG3, DNM3, DPYSL3, DRD5, E2F1, E2F4, EDNRA, EIF3I,
ELK3, EPOR, EPRS1, ESM1, FERMT2, FGFR1, FICD, FOS, FOXO1, FUT5, GEMIN2, GNG11, GNG12, GNRH1, GRK2, GRK5, GTF2I, HEXA, HNRNPA1, HNRNPR, HOXC6, HTRA1, ID4, IDE, IGFBP7,
IPO8, IQGAP1, ITGB3BP, IVNS1ABP, KHDRBS1, KIR2DL4, LAMB1, LAMC1, LGALS3BP, LIPT1, MAP2K2, MAP2K3, MAP4K5, MAPK10, MAPK9, MAPKAPK2, MAPRE1, MARCKSL1, MATN3, MCC, MED7, MET, MORF4L1, MPP2, MRPL33,
MRPS18A, MTA1, NAA38, NBAS, NCAM1, NCF4, NDN, NEDD9, NEK7, NFKB1, NFYC, NOLC1, NR2F1, NTM, OGFR, OR3A2, PAK2, PAK4, PARD3, PARD6A, PCDH17, PDE4B, PDGFB, PDGFRA, PDLIM2,
PDLIM7, PICALM, PIK3R2, PIK3R4, PKD2, PKP3, PLXNC1, POSTN, PPFIBP1, PPM1D, PRKAB1, PRKACG, PRKAR1A, PRKD1, PRP4K, PRPF18, PRPF4, PSEN1, PTPN1, PTPN11, RABGGTB, RANBP9, RBBP4, RBL2, RCC1,
RGS16, RGS2, RGS3, RGS4, RIN2, RIN3, RND3, RNF19A, ROR2, RP11-48B14.2, RP11-738E22.2, RP13-228J13.6, RPL24, RPL26P30, RPL31, RPL34, RPL35A, RPL36, RPN2, RPS25, RPS9, SECISBP2L, SEPTIN7, SFPQ, SHANK2,
SHOX2, SLC24A3, SLC2A3, SLC3A1, SMAD2, SMARCA2, SMARCA5, SMARCC1, SNX2, SNX24, SNX3, SOCS1, SOCS5, SPHAR, SPOCK1, SRPX, SRRM1, SRSF11, SRSF9, STAT2, TAF1, TAPBP, TCF4, TGFB1I1, THBS2,
THOC1, TLR4, TMEM97, TNS1, TRAF3IP2, TRPA1, TRPC1, TWIST1, TXNIP, VAMP4, VEZF1, WIF1, ZFPM2

Signature: Breast_Yu07_298genes
Additional file 4: Significant genes in the top 20 prognostic pathways for ER-negative tumors Association of the expression of individual genes with distant metastasis-free survival (DMFS) time for selected over-represented pathways in ER-negative tumors was studied with the Geneplot function in the Global Test program [1  2]. The contribution (?I
